# NR1H2 (nuclear receptor subfamily 1 group H member 2)

Organism: Homo sapiens
Source: TransmiR v3, literature

Activated microRNAs (2):
- hsa-mir-143: PMID 26311719
- hsa-mir-145: PMID 26311719
